# abnormality of fatty-acid metabolism

Organism: Homo sapiens
Source: Harmonizome dataset HPO Gene-Disease Associations
Set type: phenotype
Association: gene-phenotype associations by mapping disease genes to disease phenotypes
Measurement: association by data aggregation

An abnormality of fatty acid metabolism. (Human Phenotype Ontology, HP_0004359)

Genes (21):
- PEX16 (peroxisomal biogenesis factor 16)
- HMGCL (3-hydroxy-3-methylglutaryl-CoA lyase)
- ETFA (electron transfer flavoprotein subunit alpha)
- ETFB (electron transfer flavoprotein subunit beta)
- CTNS (cystinosin, lysosomal cystine transporter)
- ABCD1 (ATP binding cassette subfamily D member 1)
- PEX12 (peroxisomal biogenesis factor 12)
- HADHA (hydroxyacyl-CoA dehydrogenase trifunctional multienzyme complex subunit alpha)
- PEX1 (peroxisomal biogenesis factor 1)
- ACAD8 (acyl-CoA dehydrogenase family member 8)
- ACADVL (acyl-CoA dehydrogenase very long chain)
- PEX19 (peroxisomal biogenesis factor 19)
- ETFDH (electron transfer flavoprotein dehydrogenase)
- KCNJ1 (potassium inwardly rectifying channel subfamily J member 1)
- SLC12A1 (solute carrier family 12 member 1)
- PEX2 (peroxisomal biogenesis factor 2)
- PEX7 (peroxisomal biogenesis factor 7)
- PHYH (phytanoyl-CoA 2-hydroxylase)
- CPT2 (carnitine palmitoyltransferase 2)
- ACADM (acyl-CoA dehydrogenase medium chain)
- PEX5 (peroxisomal biogenesis factor 5)

Link: http://compbio.charite.de/hpoweb/showterm?id=HP:0004359
